Phenotype: EEG with temporal focal spikes
Species: Homo sapiens
Database: Human Phenotype Ontology gene annotations
Description: EEG with focal sharp transient waves of a duration less than 80 msec in the temporal region.
Identifier: HP:0012018
Parent terms: is a EEG with focal spikes; is a EEG with temporal epileptiform discharges

Genes with this phenotype in their diseases (3):
- GRIN2A (glutamate ionotropic receptor NMDA type subunit 2A): Landau-Kleffner syndrome (ORPHA:98818, frequent)
- GNB1 (G protein subunit beta 1): intellectual developmental disorder, autosomal dominant 42 (OMIM:616973, 1/13)
- ARHGEF9 (Cdc42 guanine nucleotide exchange factor 9): Hyperekplexia-epilepsy syndrome (ORPHA:163985, frequent)
